CDC37L1
Homo sapiens, Harmonizome dataset Pathway Commons Protein-Protein Interactions

cell division cycle 37-like 1. CDC37L1 is a cytoplasmic phosphoprotein that exists in complex with HSP90 (HSPCA; MIM 140571) as well as several other proteins involved in HSP90-mediated protein folding (Scholz et al., 2001 [PubMed 11413142]).[supplied by OMIM, Mar 2008] (NCBI Entrez Gene Database, 55664)

Link: http://www.ncbi.nlm.nih.gov/gene/55664
Set type: interacting protein
Association: protein-protein associations from low-throughput or high-throughput protein-protein interaction data
Measurement: association by data aggregation

Genes (55):
AGO1 AGO2 AHSA1 ANKMY2 ARAF AURKB CACYBP CALM1 CDC37 CDK11A CDK4 CDK9 CHORDC1 CHUK DNAJB6 EGLN1 ELAVL1 FKBP4 FKBP5 GLMN HNF4A HSP90AA1 HSP90AB1 HSP90B1 IKBKG
ILK KIFBP LRRC40 MCM4 MCMBP NIBAN1 NR3C1 NUDC NUDCD3 PDCD2 PNPLA2 PPP5C PTGES3 PYGL RADX RELCH RPS17 RPS7 STIP1 STUB1 SUGT1 TEDC1 TMOD4 TOMM34 TTC4
TUBA1A UBAP1 USP19 USP25 XPO1
